# positive regulation of interleukin-1 beta production

Organism: Canis lupus familiaris
Source: Gene Ontology annotations
Aspect: biological process
Evidence codes: IEA electronic annotation; ISS sequence or structural similarity

Any process that activates or increases the frequency, rate, or extent of interleukin-1 beta production.

Genes annotated directly (1):
- CASP4 (caspase 4, apoptosis-related cysteine peptidase): involved in, IEA; ISS

Genes annotated directly: involved in, IEA (26):
CARD8, CD36, EGR1, F2RL1, FZD5, GSDMD, HK1, IL6, INAVA, ISL1, JAK2, MALT1, MEFV, MYD88, NLRP1, NOD2, P2RX7, PANX1, PYCARD, STAT3, TLR4, TLR8, TNF, TRIM16, USP50,
WNT5A

Identifier: GO:0032731
Synonyms: positive regulation of IL-1 beta production; up regulation of interleukin-1 beta production; up-regulation of interleukin-1 beta production; upregulation of interleukin-1 beta production
Parent terms: is a regulation of interleukin-1 beta production; is a positive regulation of interleukin-1 production
Regulates: positively regulates interleukin-1 beta production
